Gene set: NCKAP5-IT1
Species: Homo sapiens
Database: Enrichr library lncHUB lncRNA Co-Expression
Set type: genes whose expression correlates most with the named gene across public RNA-seq samples
Resource: https://amp.pharm.mssm.edu/lnchub/

Genes (100):
- RCOR3 (REST corepressor 3)
- VMP1 (vacuole membrane protein 1)
- ZNF805 (zinc finger protein 805)
- WDR74 (WD repeat domain 74)
- ZBTB37 (zinc finger and BTB domain containing 37)
- KMT2C (lysine methyltransferase 2C)
- SLC9C1 (solute carrier family 9 member C1)
- TAS2R50 (taste 2 receptor member 50)
- MBD5 (methyl-CpG binding domain protein 5)
- TYW5 (tRNA-yW synthesizing protein 5)
- ANKRD26 (ankyrin repeat domain 26)
- VPS13B (vacuolar protein sorting 13 homolog B)
- MON2 (MON2 regulator of endosome-to-Golgi trafficking)
- ANKRD36B (ankyrin repeat domain 36B)
- SPDYE9 (speedy/RINGO cell cycle regulator family member E9)
- NEK10 (NIMA related kinase 10)
- ANKRD61 (ankyrin repeat domain 61)
- ZNF552 (zinc finger protein 552)
- RC3H1 (ring finger and CCCH-type domains 1)
- PSD3 (pleckstrin and Sec7 domain containing 3)
- MAP3K2 (mitogen-activated protein kinase kinase kinase 2)
- ALMS1 (ALMS1 centrosome and basal body associated protein)
- ZNF407 (zinc finger protein 407)
- PATJ (PATJ crumbs cell polarity complex component)
- STH (saitohin)
- TULP4 (TUB like protein 4)
- KIAA0825 (KIAA0825)
- BRWD1 (bromodomain and WD repeat domain containing 1)
- ZNF124 (zinc finger protein 124)
- ZNF790 (zinc finger protein 790)
- NEBL (nebulette)
- GDAP2 (ganglioside induced differentiation associated protein 2)
- ZNF81 (zinc finger protein 81)
- ATAD2B (ATPase family AAA domain containing 2B)
- SLC4A7 (solute carrier family 4 member 7)
- RBM20 (RNA binding motif protein 20)
- DICER1 (dicer 1, ribonuclease III)
- GARIN6 (golgi associated RAB2 interactor family member 6)
- NFKBIZ (NFKB inhibitor zeta)
- BLTP1 (bridge-like lipid transfer protein family member 1)
- ASH1L (ASH1 like histone lysine methyltransferase)
- ANKRD36 (ankyrin repeat domain 36)
- TAS2R30 (taste 2 receptor member 30)
- ZNF484 (zinc finger protein 484)
- ZNG1E (Zn regulated GTPase metalloprotein activator 1E)
- OR14A2 (olfactory receptor family 14 subfamily A member 2)
- OR14K1 (olfactory receptor family 14 subfamily K member 1)
- POU5F2 (POU domain class 5, transcription factor 2)
- SPOPL (speckle type BTB/POZ protein like)
- RNF113B (ring finger protein 113B)
- TAS2R20 (taste 2 receptor member 20)
- ZNF519 (zinc finger protein 519)
- MYSM1 (Myb like, SWIRM and MPN domains 1)
- TAS2R3 (taste 2 receptor member 3)
- TTC6 (tetratricopeptide repeat domain 6)
- CPLANE1 (ciliogenesis and planar polarity effector complex subunit 1)
- ZNF587 (zinc finger protein 587)
- ZBTB41 (zinc finger and BTB domain containing 41)
- OR1L6 (olfactory receptor family 1 subfamily L member 6)
- SPICE1 (spindle and centriole associated protein 1)
- TAS2R13 (taste 2 receptor member 13)
- RO60 (Ro60, Y RNA binding protein)
- FAM186A (family with sequence similarity 186 member A)
- ZNF814 (zinc finger protein 814)
- SHPRH (SNF2 histone linker PHD RING helicase)
- ANKRD30A (ankyrin repeat domain 30A)
- BIRC6 (baculoviral IAP repeat containing 6)
- ZNF587B (zinc finger protein 587B)
- NOTCH2NLA (notch 2 N-terminal like A)
- CCDC7 (coiled-coil domain containing 7)
- POTED (POTE ankyrin domain family member D)
- RBM12B (RNA binding motif protein 12B)
- OR13G1 (olfactory receptor family 13 subfamily G member 1)
- PRSS37 (serine protease 37)
- ZNF91 (zinc finger protein 91)
- TAS2R4 (taste 2 receptor member 4)
- AKAP9 (A-kinase anchoring protein 9)
- ZNF417 (zinc finger protein 417)
- TAS2R31 (taste 2 receptor member 31)
- ZNF264 (zinc finger protein 264)
- DNAH14 (dynein axonemal heavy chain 14)
- TAS2R19 (taste 2 receptor member 19)
- PLXDC2 (plexin domain containing 2)
- ATXN1 (ataxin 1)
- HAPSTR1 (HUWE1 associated protein modifying stress responses)
- PBOV1 (prostate and breast cancer overexpressed 1)
- ZNF283 (zinc finger protein 283)
- H4C16 (H4 histone 16)
- SPATA31G1 (SPATA31 subfamily G member 1)
- UBN2 (ubinuclein 2)
- OR6F1 (olfactory receptor family 6 subfamily F member 1)
- POTEI (POTE ankyrin domain family member I)
- ADAM20 (ADAM metallopeptidase domain 20)
- TAS2R46 (taste 2 receptor member 46)
- ZNF678 (zinc finger protein 678)
- LRP1B (LDL receptor related protein 1B)
- ZBED6 (zinc finger BED-type containing 6)
- WDPCP (WD repeat containing planar cell polarity effector)
- USP34 (ubiquitin specific peptidase 34)
- ZNF460 (zinc finger protein 460)
